Organism: Xenopus laevis
Source: Xenbase phenotype annotations

Genes whose perturbation gives this phenotype (2):
- sobp.L (sine oculis binding protein homolog L homeolog): CRISPR PMID:34414417
- sobp.S (sine oculis binding protein homolog S homeolog): CRISPR PMID:34414417

Phenotype: absent otic capsule
Absence of otic capsule.
Identifier: XPO:0125671
Synonyms: missing otic capsule
